# cytoplasmic translation

Organism: Candida dubliniensis CD36
Source: Gene Ontology annotations
Aspect: biological process
Evidence codes: IEA electronic annotation

The chemical reactions and pathways resulting in the formation of a protein in the cytoplasm. This is a ribosome-mediated process in which the information in messenger RNA (mRNA) is used to specify the sequence of amino acids in the protein.

Genes annotated directly (1):
- CEF3 (translation elongation factor EF-3): acts upstream of or within, IEA

Further genes annotated to more specific terms (147):
- ARC1 (Arc1p)
- CAM1-1 (elongation factor 1 gamma domain-containing protein)
- CD36_01740 (uncharacterized protein)
- CD36_19020 (uncharacterized protein)
- CD36_52430 (uncharacterized protein)
- DED1 (DEAD-box ATP-dependent RNA helicase)
- ERF1 (translation termination factor eRF1)
- GCD1 (translation initiation factor eIF2B subunit gamma)
- GCD2 (translation initiation factor eIF2B subunit delta)
- GCD6 (translation initiation factor eIF2B catalytic subunit epsilon)
- GCD7 (translation initiation factor eIF2B subunit beta)
- GCN3 (translation initiation factor eIF2B subunit alpha)
- RPP2A (ribosomal protein P2 alpha)
- RPP2B (ribosomal protein P2)
- SUP35 (translation termination factor GTPase eRF3)
- tA(AGC)1
- tA(AGC)2
- tA(AGC)3
- tA(AGC)4
- tA(AGC)5
- tA(AGC)6
- tA(UGC)1
- tA(UGC)2
- tC(GCA)1
- tC(GCA)2
- tD(GUC)1
- tD(GUC)2
- tD(GUC)3
- tD(GUC)4
- tD(GUC)5
- tD(GUC)6
- tE(CUC)1
- tE(UUC)1
- tE(UUC)2
- tE(UUC)3
- tE(UUC)4
- tE(UUC)5
- tE(UUC)6
- tE(UUC)7
- TEF2 (translation elongation factor EF-1 alpha)
- tF(GAA)1
- tF(GAA)2
- tF(GAA)3
- tF(GAA)4
- tF(GAA)5
- tG(CCC)1
- tG(GCC)1
- tG(GCC)2
- tG(GCC)3
- tG(GCC)4
- tG(GCC)5
- tG(GCC)6
- tG(UCC)1
- tG(UCC)2
- tH(GUG)1
- tH(GUG)2
- tH(GUG)3
- tI(AAU)1
- tI(AAU)2
- tI(AAU)3
- tI(AAU)4
- tI(AAU)5
- tI(AAU)6
- tI(UAU)1
- TIF (translation initiation factor eIF4A)
- tK(CUU)1
- tK(CUU)2
- tK(CUU)3
- tK(UUU)1
- tK(UUU)2
- tK(UUU)3
- tK(UUU)4
- tK(UUU)5
- tL(AAG)1
- tL(AAG)2
- tL(CAA)1
- tL(CAA)2
- tL(CAA)3
- tL(CAA)4
- tL(CAA)5
- tL(UAA)1
- tL(UAA)2
- tL(UAA)3
- tL(UAA)4
- tL(UAA)5
- tM(CAU)1
- tM(CAU)2
- tM(CAU)3
- tM(CAU)4
- tN(GUU)1
- tN(GUU)2
- tN(GUU)3
- tN(GUU)4
- tP(AGG)1
- tP(UGG)1
- tP(UGG)2
- tP(UGG)3
- tP(UGG)4
- tP(UGG)5
- tQ(CUG)1
- tQ(UUG)1
- tQ(UUG)2
- tQ(UUG)3
- tQ(UUG)4
- tR(ACG)1
- tR(ACG)2
- tR(CCG)1
- tR(CCU)1
- tR(UCU)1
- tR(UCU)2
- tR(UCU)3
- tR(UCU)4
- tR(UCU)5
- tS(AGA)1
- tS(AGA)2
- tS(AGA)3
- tS(AGA)4
- tS(CAG)1
- tS(CGA)1
- tS(GCU)1
- tS(UGA)1
- tS(UGA)2
- tS(UGA)3
- tT(AGU)1
- tT(AGU)2
- tT(AGU)3
- tT(AGU)4
- tT(AGU)5
- tT(CGU)1
- tT(UGU)1
- tT(UGU)2
- tV(AAC)1
- tV(AAC)2
- tV(AAC)3
- tV(AAC)4
- tV(AAC)5
- tV(AAC)6
- tV(AAC)7
- tV(AAC)8
- tV(CAC)1
- tV(UAC)1
- tW(CCA)1
- tW(CCA)2
- tY(GUA)1
- tY(GUA)2
- tY(GUA)3
- tY(GUA)4

Identifier: GO:0002181
Parent terms: is a translation
Child terms with annotated genes: cytoplasmic translational elongation (134); cytoplasmic translational initiation (11); cytoplasmic translational termination (2)
